PD091243
Homo sapiens, Probes & Drugs

Targets (4):
- OPRD1 (opioid receptor delta 1): cellular pActivity 6.06
- OPRK1 (opioid receptor kappa 1): cellular pActivity 8.0
- OPRL1 (opioid related nociceptin receptor 1): cellular pActivity 9.4
- OPRM1 (opioid receptor mu 1): cellular pActivity 7.44
